# SKOV-3 cell

Organism: Homo sapiens
Source: Enrichr library Tissue Protein Expression from ProteomicsDB
Set type: proteins with high abundance in a cell line or tissue by mass spectrometry
Resource: https://www.proteomicsdb.org/

Genes (301):
TRNAU1AP, BPIFB4, ODAD2, TECTA, ELFN2, ASPHD2, USP22, TSKU, ART4, TLR1, NGEF, SERTAD4, FRS3, PEX26, FADS3, AP1AR, STN1, CHST2, ZFYVE9, MCF2, TRPM2, ZNF233, ATP9B, ZNF142, AMD1,
LGR4, FRMD3, WNT7A, RAB36, ANKRD36B, SOCS6, RFX8, TUBD1, USP3, SGPP2, POU6F2, METTL14, COX7B2, DNAJB7, USF2, FAM199X, FCHO1, SPRED2, DCDC2, PEX12, SEC14L3, ZBTB41, AADAT, LRRIQ3, FBXO39,
LUZP2, CCDC40, MARK4, NPTX2, LMO4, ZNF85, HMG20A, KMT5C, SORCS2, SFI1, CLMP, BCL9, ENTPD4, GLB1L2, SLC9A2, TEX28, HIC2, SYT14, CELSR2, SEC61A2, PCDHB6, TIAM2, MYLK3, SSBP2, SNUPN,
CREB5, TCN2, IFNK, RFFL, MINDY4B, SLC39A6, VSIG10, DTNB, GBA1, FSTL3, RASL10A, B3GAT2, CCDC87, IL17RA, EEF1AKMT1, ADARB2, UNC5CL, PADI1, FAM89B, NEXMIF, TMEM18, TMEM127, SYNC, CSGALNACT2, KIF27,
SPRY1, MGAT4B, TLE1, PRADC1, EXT1, EML5, TMEM39A, TNFRSF12A, PCDHGA5, BEST1, SLC9D1, SLC25A30, NR2F6, DCAF12L1, DVL1, NXNL1, COPS9, SLC5A3, SLC29A3, TTC39C, ANKMY1, CDK5RAP1, PPFIA2, HEXIM2, SPTLC3,
MOAP1, ANKLE1, NRSN2, LRIF1, ZFAND5, ADAMTS6, ZNF808, PNMT, ZNF699, RNFT1, FRAS1, FLRT3, FAM181B, TTBK1, FZD2, GPS2, COL24A1, NRG1, ID2, LRP1B, NPTXR, CNNM2, SLC39A8, OTOA, VANGL2,
NSUN3, FAM167A, MAMSTR, KLHL14, CEBPA, SLC2A13, RNF149, RAPGEF3, SRGAP3, PTCD2, TMEM138, RGP1, CXCL5, SLC4A8, MANEAL, IFT57, NLRP10, TRIM36, LAMB4, SIAH1, FBXL3, MANEA, RIOK3, PLEKHA3, ADGRF1,
SLC39A10, SEC14L1, ANGPTL1, DNAJC15, CCNC, DNALI1, PPM1D, AKIRIN1, ST6GAL2, ZBTB35, NDOR1, RGS11, BMPR1B, RNASEK, TMPRSS5, MKRN3, MRGPRG, C1orf53, C11orf40, MINAR1, TNFRSF10A, ACSM5, CDH6, CREBBP, PCBP4,
TBC1D12, PIGH, FBXW12, C1orf220, PIAS2, RORB, CCDC68, TCTN3, DSCAML1, TLCD4, IFT88, ATAD3C, DNAJB14, H1-6, ZBTB9, SLC50A1, TTL, TRIM67, HDC, KL, PLA2G12A, C2orf69, PREX2, RFX5, LAPTM4B,
JMY, TMCO5B, RASD1, GTPBP8, WDR76, ERCC1, RHOD, KCNK1, ESR1, FKRP, ZNF846, MMP15, PACC1, TMEM134, SPATA8, PLCH2, TMEM208, ELOVL2, CYP4V2, OSGEPL1, KCTD1, ICAM5, APH1A, AMN1, NECTIN3,
SCML2, CRB3, PCDHB2, TEX30, DSCC1, OR4K17, KIF25-AS1, OR2L8, STK32C, BBS1, PALB2, SERAC1, PTPRB, ZFAND3, ID1, LCA5, B3GALT5, TMEM17, PPP1R14C, PCSK6, EED, TIMM17A, RPS6KA6, SNX33, WDR35,
DGKE, VHL, CCPG1, DCAF12, USP41P, TMTC2, POLG2, SLC35B3, PLEKHG4, NOMO1, PPP1R36, FBXO38, MTRF1L, ADRB3, CYP7A1, HILPDA, GJD4, B4GALT3, POC1B, SLC47A1, MNMIP1, SETD9, LENG8, ADAM8, SLCO3A1,
TIPIN
